PMC3276621 F2
Homo sapiens, Enrichr library PFOCR Pathways 2023

Study: PMC3276621
Set type: genes read from a pathway figure of a published paper
Resource: https://pfocr.wikipathways.org/

Genes (9):
- PSD2 (pleckstrin and Sec7 domain containing 2)
- MAG (myelin associated glycoprotein)
- GPT2 (glutamic--pyruvic transaminase 2)
- PCX
- INS2
- INS (insulin)
- PI3 (peptidase inhibitor 3)
- PGP (phosphoglycolate phosphatase)
- PC (pyruvate carboxylase)
